alimentary canal
Drosophila melanogaster, FlyEnrichr library Anatomy GeneRIF

Set type: genes linked to the term through PubMed papers that mention both

Genes (38):
192347 Atg6 crb Crys ds dve e FoxL1 foxo gl Hand hpo InR Ire1 KCNQ Lgr1 Lk mirr Mvl Myo31DF N nub Pgant4 PGRP-LB Piezo
POSH PPO1 RYa salr sdt sim so Sur Tango1 TfAP-2 tnc Xbp1 zfh2
